Organism: Candida albicans SC5314
Source: Gene Ontology annotations
Aspect: molecular function
Evidence codes: IDA direct assay

Genes annotated directly (1):
- CHO1: enables, IDA PMID:35004345; IDA PMID:37116705

GO term: CDP-diacylglycerol-serine O-phosphatidyltransferase activity
Catalysis of the reaction: CDP-diacylglycerol + L-serine = CMP + O-sn-phosphatidyl-L-serine.
Identifier: GO:0003882
Parent terms: is a CDP-alcohol phosphatidyltransferase activity
